Corns and callosities
Homo sapiens, Enrichr library PheWeb 2019

Set type: genes mapped to variants associated with a trait
Resource: http://pheweb.sph.umich.edu/

Genes (29):
- AC007461.1
- ARHGAP10 (Rho GTPase activating protein 10)
- CCNG1 (cyclin G1)
- CD53 (CD53 molecule)
- DAB2 (DAB adaptor protein 2)
- DIAPH1 (diaphanous related formin 1)
- DISC1 (DISC1 scaffold protein)
- MCTP2 (multiple C2 and transmembrane domain containing 2)
- PAX3 (paired box 3)
- PCDHGA1 (protocadherin gamma subfamily A, 1)
- PCDHGA2 (protocadherin gamma subfamily A, 2)
- PCDHGA3 (protocadherin gamma subfamily A, 3)
- PCDHGA4 (protocadherin gamma subfamily A, 4)
- PCDHGA5 (protocadherin gamma subfamily A, 5)
- PCDHGA6 (protocadherin gamma subfamily A, 6)
- PCDHGA7 (protocadherin gamma subfamily A, 7)
- PCDHGA8 (protocadherin gamma subfamily A, 8)
- PCDHGA9 (protocadherin gamma subfamily A, 9)
- PCDHGB1 (protocadherin gamma subfamily B, 1)
- PCDHGB2 (protocadherin gamma subfamily B, 2)
- PCDHGB3 (protocadherin gamma subfamily B, 3)
- PCDHGB4 (protocadherin gamma subfamily B, 4)
- PLA2G4A (phospholipase A2 group IVA)
- PRKAG2 (protein kinase AMP-activated non-catalytic subunit gamma 2)
- RPS6KA3 (ribosomal protein S6 kinase A3)
- SC5D (sterol-C5-desaturase)
- VWF (von Willebrand factor)
- WWOX (WW domain containing oxidoreductase)
- ZSCAN5A (zinc finger and SCAN domain containing 5A)
